Set: lcn1
Species: Homo sapiens
Database: Harmonizome dataset GeneRIF Biological Term Annotations
Description: lipocalin 1. This gene encodes a member of the lipocalin family of small secretory proteins. Lipocalins are extracellular transport proteins that bind to a variety of hydrophobic ligands. The encoded protein is the primary lipid binding protein in tears and is overproduced in response to multiple stimuli including infection and stress. The encoded protein may be a marker for chromosome aneuploidy as well as an autoantigen in Sjogren's syndrome. Alternatively spliced transcript variants encoding multiple isoforms have been observed for this gene, and two pseudogenes of this gene are also located on the long arm of chromosome 9. [provided by RefSeq, Nov 2011] (NCBI Entrez Gene Database, 3933)
Set type: biological term
Association: gene-biological term associations from literature-supported statements describing functions of genes
Measurement: association by literature curation

Genes (3):
LCN1, LCN2, LMBR1L
